Organism: Homo sapiens
Source: ChEA3 tissue library, osteoblast
Content: genes co-expressed with the factor in samples of this tissue

Co-expressed genes (299):
PIK3R1, SLC9A9, STOM, TMT1A, C1R, ZFP36, CEBPD, PTK2B, FBLN1, ARHGAP20, ADAM33, C1RL, SMPDL3A, RASL11A, POM121L9P, EDNRB, ZBTB16, POM121L3P, CYP7B1, CFD, MTHFR, AVIL, SVEP1, C1S, FBLN2,
STAT3, ACVRL1, EEPD1, YPEL4, SYPL2, STAT5A, ADH1A, RAB3D, SNCAIP, EPHB6, ITPKC, ADCY3, KLF15, GDPD5, CCDC102A, RGCC, SLC2A10, MAOA, IL6R, ANKRD33B, LY75-CD302, POM121L7P, CLDN7, TRANK1, ADM,
THRA, ACSS1, NYNRIN, SELENBP1, SLC40A1, OSR2, GRIA1, CACNB2, ZFP36L2, CLU, WEE1, PLEKHA6, IL1R1, SOD3, DPT, CAT, CFAP126, ADH1B, GLUL, PGM5, C10orf105, CBX6, ZNF519P3, IRS2, IRAK3,
IFITM2, ALDH1A1, ADGRD1, AC114755.3, PTCH1, ERMP1, HR, ELF1, DENND2B, RIPOR3, PISD, JAK3, CYP27A1, CDC20P1, GRK5, SLC26A6, C3, SERPING1, POM121L1P, TWIST1, RP11-78F17.3, SPIDR, FAXDC2, ADGRA2, FBLN5,
PDK4, ISL2, MASP1, MEIS1, CSF1, TLE1, SOD2, BCL6, BRINP2, CAPN3, RASL12, FRAS1, RSPO1, ZCCHC24, BHLHE22, SIM1, APOD, TWIST2, CTDSP2, COL16A1, SECTM1, TTTY25P, GLDN, OBSL1, CLDN23,
RGMA, SGCE, HCG4P11, CD302, GGT5, GJD3, FOXF2, CHRDL1, SLC39A8, CYP19A1, RARRES1, CRABP1, ATP8B4, PER1, TNFAIP2, ROM1, GBP2, TCIM, SCN1A, NR1H3, FOXO3, DAB1, DAPK2, CP, SIX5,
TGFBR3, MAP3K12, ADHFE1, F10, TNFSF13B, S1PR3, PRIMA1, PLXNB1, APCDD1, CD7, PPARG, POU2AF3, FAM167B, IGSF10, PPARGC1A, ANTXR1, RP11-162P23.2, TDRD10, TCF4, GGTLC2, RSPO3, GAS1, FOXF1, RECK, SAA2,
PNMA8B, REXO1L2P, MARCHF10, MTATP6P13, PTPRU, OLFM4, OSR1, SLC10A6, MTSS2, GGTLC4P, CD1D, WNT2, SLC38A4, FNDC3A, RP11-44N12.4, BMF, B3GNT9, FMO4, LAMA4, NFATC4, CIMAP1B, HEXD, CBX7, AC234582.2, RBMS1P1,
BOC, FZD4, KCNIP2, LDB1, SNX27, CEBPB, SOCS1, DKK1, ELANE, STAT5B, CFB, PSMD10P3, GPRC5B, SEMA3B, PLA2G6, RASL11B, GPR153, BCRP1, S1PR2, CD79B, ADARB1, LINC02572, SAA1, DNMT3A, TBKBP1,
CBLN3, HSD11B1, METTL25B, ZHX2, CLUHP1, CTD-2230M5.3, DEFB129, KRTAP13-6P, MED15P4, NDUFA5P8, RP11-715L17.1, RPL7AP12, TIMM17BP1, TRIM51DP, PRSS59P, C1QTNF7, LPIN3, SULT1C2, CHRM2, MTMR9LP, PRRT1, TOB2, GBGT1, SAA2-SAA4, REV3L,
TBX4, OAF, NIPAL2, ADAMTS9, MAP2, ZFP36L1, KANK1, OR7E4P, PDZK1IP1, KIAA1614, CLIC6, MAB21L1, CYP24A1, ANO4, TNRC18, LMTK3, NATD1, TNS3, SHOX2, SLC7A7, SLC35E2B, OR7D4, SRPX, ITPKB, KCNS2,
OTULINL, MBL3P, CSDC2, PKD1L2, SORBS1, GAA, HOXD11, HDAC5, GSTM5, MBL1P, KCNJ2, FAM110B, PBX1, PLXNC1, GALNT15, SERINC2, ADAMTS15, OPRL1, POR, TNS2, AC011295.1, DCN, DHRS3, CD248

Transcription factor: NFIA (nuclear factor I A)
